Organism: Xenopus laevis
Source: Gene Ontology annotations
Aspect: biological process
Evidence codes: ISS sequence or structural similarity

Genes annotated directly (1):
- pter.L (phosphotriesterase related L homeolog): acts upstream of or within, ISS

Further genes annotated to more specific terms (5):
- MGC145330.S (uncharacterized protein MGC145330 S homeolog)
- MGC145330.L (uncharacterized protein MGC145330 L homeolog)
- cartptl.L (CART prepropeptide like L homeolog)
- cartpt.L (CART prepropeptide L homeolog)
- cartptl.S (CART prepropeptide like S homeolog)

GO term: regulation of appetite
Any process which modulates appetite, the desire or physical craving for food.
Identifier: GO:0032098
Parent terms: is a regulation of biological quality; part of response to nutrient levels
Child terms with annotated genes: negative regulation of appetite (5)
